Organism: Homo sapiens
Source: Enrichr library Rare Diseases AutoRIF ARCHS4 Predictions
Set type: genes associated with a disease
Resource: https://amp.pharm.mssm.edu/geneshot/

Genes (200):
DUSP3, SKI, TOLLIP, GBF1, MAOB, NFE2L1, NCS1, WBP2, CLPTM1, SLC25A23, MYO1C, PACS2, GAS7, TMEM184B, PLEKHM2, MRAS, SQSTM1, ARHGAP35, PPP1R12C, SDF4, RXRA, NOMO1, SPTAN1, CENPB, LYNX1,
FAM168A, IGSF8, ABR, CD99L2, NDRG2, ZBTB47, ARHGEF11, TOM1, SORT1, CHMP4B, AGPAT3, CAMKK2, SLC4A2, SYNPO, ABCA2, MAP3K10, TMEM63B, LGI3, GNL1, DYNLL2, PPP6R2, RAB35, ERF, AKT1S1, DCTN1,
APP, GRINA, ATXN7L3, FLOT1, PC, CEP170B, SUPT6H, OGDH, TMEM127, BCAR1, TEF, DAB2IP, ZNF865, LSS, ADD1, MTURN, SIRPA, HDLBP, CAPNS1, ARL8A, PXDC1, CD81, LDHD, ATG9A, TAOK2,
TFE3, GDI1, PDE4DIP, GSN, NACC2, WDTC1, PDXK, MFN2, LAMB2, ZDHHC5, TMBIM1, TPCN1, MINK1, GIT1, TBC1D9B, ACO2, CAMTA2, HCN2, POR, PTPN23, MAP4, BOK, ZCCHC24, MAPRE3, RAB5B,
ILRUN, PPP1R9B, RUSC2, AGAP3, DNAJB2, PLEKHB1, YWHAG, ANAPC2, ANKRD52, CRAT, CLSTN3, ZC3H7B, CTIF, PTPA, COBL, DVL1, AKT1, CIC, GAA, OPTN, MEGF8, TSPAN9, MPRIP, IQSEC1, EPAS1,
DNAJC5, KIF1C, GABARAPL1, CLIP2, PLXNB2, LRP1, ACAP3, PRKACA, TJP2, PNPLA6, GNB1, DAAM2, INF2, CNOT12, USF2, ACADVL, TP53INP2, PPARD, MTSS2, NCOR2, SCAF1, NAGLU, SMG5, H6PD, ZER1,
BAG6, DLG4, THRA, ITPK1, ATRN, EPB41L1, MGAT4B, SBF1, SPRYD3, PPP3R1, NFIC, RAB11FIP5, ZSWIM8, TOM1L2, PHLDB1, EPHX1, GLUD1, LAMP1, TPPP, RALGDS, SLC66A2, MAPK8IP3, ATN1, KCTD2, BCL2L2,
ALDH4A1, PLXNB3, ARHGEF10L, PIP5K1C, ARHGEF25, KLC2, CDC42BPB, SPTBN1, NFIX, KIF13A, NUCB1, PKD1, PI4KA, CLCN7, NEURL4, ATP2A2, PPP2R5B, TNS2, UPF1, CUEDC1, NDST1, FAM168B, MAP7D1, MYO18A, SLC12A4

Gene list: Hereditary type 2 neuropathy
